GO term: regulation of focal adhesion assembly
Species: Danio rerio
Database: Gene Ontology annotations
Description: Any process that modulates the frequency, rate or extent of focal adhesion formation, the establishment and maturation of focal adhesions.
Identifier: GO:0051893
Parent terms: is a regulation of cell-matrix adhesion; is a regulation of cell-substrate junction assembly
Regulates: regulates focal adhesion assembly
Child terms with annotated genes: positive regulation of focal adhesion assembly (2)
Aspect: biological process
Evidence codes: IEA electronic annotation; ISS sequence or structural similarity

Genes annotated directly (3):
- dusp3a (dual specificity phosphatase 3a): involved in, IEA
- efna5b (ephrin A5b): involved in, ISS
- ek1 (eph-like kinase 1): involved in, ISS

Further genes annotated to more specific terms (2):
vegfaa cfap77
